positive regulation of lymphangiogenesis (GO:1901492)
Homo sapiens, miEAA, GO Annotations mature

microRNAs (1):
- hsa-miR-9-5p
